# Galactose metabolism

Organism: Homo sapiens
Source: INOH, ConsensusPathDB

Genes (13):
B4GALT1, B4GALT2, GALE, GALK1, GALK2, GALT, GCK, GLB1, HK1, HK2, HK3, PGM1, UGP2
